ACYP2 (Homo sapiens): relations recorded in MSigDB transcription factor motif sets

ACYP2 has its expression controlled by PBX1; POU2F1; TBP.